Organism: Homo sapiens
Source: ChEA3, GTEx co-expression library
Content: the 300 genes whose expression follows the factor's most closely across GTEx samples

Co-expressed genes (300):
AVPR2 MMRN2 ARHGEF15 EBF3 CD34 DIPK2B ADGRL4 ADCY4 CD300LG CLEC14A GNG11 CD36 FAM241A MYCT1 LINC02237 CDH5 HSPA12B SOX18 PALMD CYYR1 PDGFB USHBP1 SEMA3G ZNF366 FGD5
ROBO4 FAM124B VWF ANGPTL2 CYGB AFAP1L1 LRRC8C SPAAR TIE1 ECSCR COL15A1 RAMP2 LINC01140 AQP7 EGFL7 REM1 SOX17 EBF1 PKN3 NOTCH4 BTNL9 HID1-AS1 LINC02202 APOL3 PPARG
CFD WNT11 GARRE1 KANK3 BMP6 FZD4 TACR1 LHX6 DLL4 EBF2 FAM110D KIF26A PLIN1 KCTD12 PLIN4 GFRAL EMCN S1PR1 GJA4 RBP7 CLEC3B UVRAG LVRN SHE MEOX2
NEURL1B RASIP1 PLAC9 LIPE-AS1 ITIH5 TM4SF18 ABLIM3 TNMD ADRA2A PNPLA2 GSC RDH5 PEAR1 ARHGAP29 NRP1 TCF15 TEK TRARG1 BCL6B C1QTNF9 PLXND1 GSN CD93 APOLD1 GPD1
MYMX THSD1 HTR1F SPRY1 INHBB TMEM273 CAV2 ANO2 FABP4 ELK3 PKD1L2 LPL TIMP4 LIPE CXCL12 ERG IL3RA LINC01239 LDB2 TCF7L1 LHFPL6 AIFM2 PKD1L1 SLC66A1LP CIDEC
LINC01537 ARHGAP31 F8 VEGFB RNF125 ITGB1BP1 NOSTRIN PLEKHG1 NMT2 VKORC1L1 PTPRM HOXB-AS1 CAVIN1 C1QTNF5 NFIB TCF4 FGF16 ZNF792 ITGA7 ADGRF5 PML ELMOD3 NR1H3 ESAM FRMD3
PTPRB GPR146 ACKR1 PZP2P FAM162B TINAGL1 ARAP3 C14orf180 GIMAP7 GIMAP6 TNN LGALS12 EHD2 AGTR1 COX4I2 MYO1C LRRC32 ABCA9 RAPGEF3 RAMP2-AS1 CILP PRXL2C TSPAN4 TMEM88 EGFLAM
CALHM2 CAV1 HEBP2 LINC01929 GHR MDFIC STEAP4 GABRE PIK3R3 TMEM255B SNRK FBLN2 CLDN5 SELP SWAP70 COL5A3 MGLL PHLDB1 SLC19A3 HIC1 ACKR3 ADIPOQ CIDEA PDGFRB ETS1
TGFBR2 HIPK3 GYG2 CEP68 STAT5A DLC1 MFAP3 CAVIN2 LIMA1 FADS3 ADH1B ICAM2 TIMP3 VAMP5 KRTAP13-4 EHD4 KLF11 MOCS1 TNXB NES GIMAP8 NXNL1 LINC01142 KDR RHOJ
IGF2 ACACB A4GALT LINC01697 SCARF1 KCNJ8 LINC02382 CCDC50 MRTFB LRRN4CL G0S2 RAMP3 ANKRD29 TNS2 GIMAP5 SCRN2 AGPAT2 SLIT3 SIK2 ADAMTS5 ESYT1 FAM89A TAMALIN ABCC9 TMEM132C
CPNE8 PRKAR2B SRPX2 LINC02185 IRX6 LRRC77P ADAMTS15 SNX9 DOCK6 ADIPOQ-AS1 FKBP9 DEFB124 LINC00028 GPR4 NEDD9 ENG SYNE3 JAM2 FRMD4A LINC01915 CNTNAP3B ARL15 SLC29A1 RHOQ HTRA3
ADCY6 ANGPT4 SERPINF1 PCOLCE2 ADRB2 LINC00989 TMEM135 SASH1 SPRY2 MEST EPS8 CDC37 NHERF2 DOCK11 PRRX1 SH3D19 FGF12-AS2 FGF10 GIMAP1 FLI1 GABPA ZNF548 PCAT19 STOM INPP4B

Transcription factor: MEOX1 (mesenchyme homeobox 1)
